Organism: Danio rerio
Source: FishEnrichr library Phenotype GeneRIF Predicted zscore
Set type: genes predicted for the term from their co-expression with genes already linked to it

Genes (86):
- ajuba (ajuba LIM protein)
- arf5 (ADP-ribosylation factor 5)
- ascl1a (achaete-scute family bHLH transcription factor 1a)
- ascl1b (achaete-scute family bHLH transcription factor 1b)
- boc (BOC cell adhesion associated, oncogene regulated)
- ccnd1 (cyclin D1)
- cdh2 (cadherin 2, type 1, N-cadherin (neuronal))
- cdkn1ca (cyclin dependent kinase inhibitor 1Ca)
- cdon (cell adhesion associated, oncogene regulated)
- cemip2 (cell migration inducing hyaluronidase 2)
- chd7 (chromodomain helicase DNA binding protein 7)
- col18a1a (collagen type XVIII alpha 1 chain a)
- col4a6 (collagen, type IV, alpha 6)
- cyp26c1 (cytochrome P450 family 26 subfamily C member 1)
- dag1 (dystroglycan 1)
- dbx1b (developing brain homeobox 1b)
- dkc1 (dyskerin pseudouridine synthase 1)
- dla (deltaA)
- dld (deltaD)
- dvl2 (dishevelled segment polarity protein 2)
- elavl1a (ELAV like RNA binding protein 1a)
- epha4a (eph receptor A4a)
- ephb4b (eph receptor B4b)
- fbl (fibrillarin rRNA 2'-O-methyltransferase)
- fbn3 (fibrillin 3)
- fgfr1a (fibroblast growth factor receptor 1a)
- fras1 (Fraser extracellular matrix complex subunit 1)
- frem1b (Fras1 related extracellular matrix 1b)
- frem3 (Fras1 related extracellular matrix 3)
- fzd7a (frizzled class receptor 7a)
- gli2a (GLI family zinc finger 2a)
- gli2b (GLI family zinc finger 2b)
- gpc4 (glypican 4)
- greb1 (growth regulating estrogen receptor binding 1)
- hcfc1a (host cell factor C1a)
- hdac1 (histone deacetylase 1)
- her8a (hairy-related 8a)
- hmcn2 (hemicentin 2)
- hoxb1a (homeobox B1a)
- hoxd4a (homeobox D4a)
- id1 (inhibitor of DNA binding 1, HLH protein)
- igf2bp1 (insulin like growth factor 2 mRNA binding protein 1)
- lama1 (laminin subunit alpha 1)
- lamb1a (laminin subunit beta 1a)
- lfng (LFNG O-fucosylpeptide 3-beta-N-acetylglucosaminyltransferase)
- mdka (midkine a)
- meis3 (myeloid ecotropic viral integration site 3)
- meox1 (mesenchyme homeobox 1)
- nes (nestin)
- neurog1 (neurogenin 1)
- nipblb (NIPBL cohesin loading factor b)
- nkx6-1 (NK6 homeobox 1)
- nkx6-2 (NK6 homeobox 2)
- notch3 (notch receptor 3)
- nr2e1 (nuclear receptor subfamily 2, group E, member 1)
- nrarpa (NOTCH regulated ankyrin repeat protein a)
- olig4 (oligodendrocyte transcription factor 4)
- pard6gb (par-6 family cell polarity regulator gamma b)
- pax3b (paired box 3b)
- pbx4 (pre-B-cell leukemia transcription factor 4)
- pcdh18b (protocadherin 18b)
- pitx3 (paired-like homeodomain 3)
- plod1a (procollagen-lysine, 2-oxoglutarate 5-dioxygenase 1a)
- pou3f2b (POU class 3 homeobox 2b)
- prtgb (protogenin homolog b (Gallus gallus))
- ptch2 (patched 2)
- qkia (QKI, KH domain containing, RNA binding a)
- ryk (receptor like tyrosine kinase)
- sae1 (SUMO1 activating enzyme subunit 1)
- selenoh (selenoprotein H)
- smarca4a (SWI/SNF related BAF chromatin remodeling complex subunit ATPase 4a)
- smo (smoothened, frizzled class receptor)
- snai1b (snail family zinc finger 1b)
- sox11a (SRY-box transcription factor 11a)
- sox11b (SRY-box transcription factor 11b)
- sox3 (SRY-box transcription factor 3)
- ssrp1a (structure specific recognition protein 1a)
- sulf1 (sulfatase 1)
- tcf7l1b (transcription factor 7 like 1b)
- tnnt2c (troponin T2c, cardiac)
- unc45b (unc-45 myosin chaperone B)
- vangl2 (VANGL planar cell polarity protein 2)
- wnt5b (wingless-type MMTV integration site family, member 5b)
- yap1 (Yes1 associated transcriptional regulator)
- zbtb16a (zinc finger and BTB domain containing 16a)
- znf503 (zinc finger protein 503)

Gene set: hindbrain neural tube
